Relations of Homo sapiens CDNF in curated interaction databases, through Pathway Commons

CDNF interacts with LYRM4 (BioGRID) [PMID 26186194]; MANF (BioGRID) [PMID 26186194]; NFS1 (IntAct/BioGRID) [PMID 26186194, 28514442, 33961781].